Transcription factor: MBD6 (methyl-CpG binding domain protein 6)
Species: Homo sapiens
Database: ChEA3 tissue library, lymphatic
Content: genes co-expressed with the factor in samples of this tissue

Co-expressed genes (300):
AKAP8L, FBRSL1, FBRS, GIGYF1, SH3GLB2, CLK2, SNRNP70, MKNK2, SH2B1, MAPK8IP3, INPPL1, GRK2, WASH6P, HDAC10, ZNF513, ANAPC2, INO80E, FHIP2B, ULK1, RNPEPL1, ZNF692, KAT2A, KMT2B, RFX1, TRAPPC14,
MIB2, PILRB, KIFC2, TAF1C, SNAPC4, RHOT2, DGKQ, NPEPL1, KLHDC4, TBC1D17, ZMIZ2, DUS1L, SIN3B, CLCN7, DCAF8, SYMPK, CCNL2, MINK1, OGFR, IDUA, MZF1, PTOV1, PRR22, CIC, PPP1R12C,
ENGASE, CIMAP1B, USF2, SLC12A9, MLLT1, BICRA, TMEM198B, DDX51, SF3A2, ATP13A1, D2HGDH, SIPA1, MAN2C1, DCAF15, FLOT2, TAFAZZIN, CDK5RAP3, METTL25B, TMEM259, ELMO3, ACCS, RP11-231C14.4, ACAP3, TBC1D10B, CTDSP1,
MAPKAPK2, TBC1D13, PRKRIP1, NISCH, URGCP, CCDC88B, PABPN1, SELENOO, ZNF672, LRCH4, KLF16, FBXL6, CRTC1, TMEM86B, CC2D1A, REXO1, FCSK, MAP3K10, ENTR1, PPP6R1, LZTR1, TTLL3, ZNF598, CCDC78, PPP6R2,
GLI4, STAT6, LEMD2, CSNK1D, MLLT6, EML3, MIDN, SCRIB, ASIC3, NPIPB11, ULK3, NOXA1, TMEM8B, ARHGEF1, DENND4B, AKAP17A, FASTK, NSUN5P1, CLASRP, POLRMT, FBXO44, NFKB2, WASH2P, DRD4, ZBTB7A,
STAG3L5P, BTBD2, PELP1, INTS1, RASAL3, FAM229A, GET4, ZNF767P, FAM193B, ABTB1, SRRT, NPIPA1, MED25, IRF3, ZBTB48, DHX34, TLE5, GPR153, CTBP1, TNK2, TUBGCP6, CAPS, SCAF1, RUSF1, IFFO1,
TSC2, UBTF, REPIN1, PCED1A, UPK3BL1, CSNK1G2, RPS26P49, ZNF276, ZNF444, DAZAP1, ZFTRAF1, NDOR1, CARS2, HEXD, PRR14, UCN, ANKRD13D, TMEM175, PITPNM1, PPP2R3B, PUS1, RABL6, FZR1, TPCN1, ZACN,
TMUB1, TBKBP1, SIDT2, RNF31, MROH6, TSC22D4, MTA1, RNF10, INAFM1, RANBP10, HAGHL, ABCD1, RP11-34P13.15, MAP3K11, TELO2, PPOX, SETD1A, CDK9, NADK, ZNF862, WDR5, STK40, AC015922.7, AHSA2P, CALML6,
GAA, ZDHHC18, AGER, POLM, FLYWCH1, XRCC3, RANBP3, PAN2, SCNN1D, RP4-800G7.2, MAP2K2, WASH7P, MYPOP, GMIP, HDAC5, UBALD1, PRKD2, STAG3L1, MEN1, KXD1, PABPC1L, ACAD10, DNM2, BCL3, EME2,
GATD1, SH3BP5L, ZC3H18, AP5Z1, AC007881.4, ZBTB7B, CDK10, HSBP1L1, WIPI2, FUS, C11orf68, INF2, WBP2, SPOUT1, YJU2B, SH2B2, ASPDH, BRF1, ADAMTS13, VARS2, MRNIP, FIZ1, RPS2, TMEM91, ARHGEF18,
ATAD3B, NSUN5P2, TYSND1, GNA12, ZGLP1, CYBA, CPSF7, RERE, KLHL17, PRCC, MSTO1, INTS11, PGPEP1, FAM3A, ALDH16A1, LRWD1, AC138969.4, CARMIL2, U2AF2, RP11-347C12.12, ZBTB22, FBXO41, MIGA2, LRP5L, ZDHHC8,
ACBD4, MOGS, SHARPIN, CNOT3, SAP25, GDI1, LENG8, SEMA5B, ZXDC, RAD23A, SLC35E2B, DGAT1, CPSF1, APBB3, PHRF1, RELL2, CBLN3, PBX2, BAG6, ARFGAP1, LMF2, ATG2A, WDR6, EMD, PEX6
